Phenotype: obsolete regulation of DNA-binding transcription factor activity
Species: Danio rerio
Database: ZFIN single-gene phenotypes, by affected structure or process
Description: OBSOLETE. Any process that modulates the frequency, rate or extent of the activity of a transcription factor, any factor involved in the initiation or regulation of transcription.
Identifier: GO:0051090
Synonyms: regulation of DNA binding transcription factor activity; regulation of sequence-specific DNA binding transcription factor activity
Aspect: biological process

Genes whose perturbation gives this phenotype (1):
- sox19b (SRY-box transcription factor 19b): (increased occurrence) sox19b<m1434/m1434> ZDB-PUB-220212-2
